# abnormal protein localization to cytoplasm

Organism: Schizosaccharomyces pombe
Source: PomBase single-locus phenotype annotations

A cell phenotype observed in the vegetative growth phase of the life cycle in which the localization of a protein to all or part of the cytoplasm is abnormal.

Genes whose perturbation gives this phenotype (3):
- blt1 (ubiquitin domain-like protein Blt1): rga4delta(622-760)-blt1 (fusion_or_chimera, Overexpression, microscopy) PMID:21849474
- fus1 (formin Fus1): fus1-N(431-755) (partial_amino_acid_deletion, Overexpression, microscopy) PMID:36202103
- rga4 (Rho-type GTPase-activating protein Rga4): rga4delta622-760 (partial_amino_acid_deletion, Overexpression, microscopy) PMID:21849474

Further genes annotated to more specific terms (12):
alp14, alp7, ank1, cyr1, etd1, gad8, grx4, mid1, php4, sre1, tor1, ump1

Identifier: FYPO:0006098
Synonyms: abnormal protein localisation to cytoplasm; abnormal protein localization to cytoplasm during vegetative growth
Parent terms: is a abnormal protein localization during vegetative growth
Child terms with annotated genes: decreased protein localization to cytoplasm (7); increased protein localization to cytoplasm (5)
